# developmental and epileptic encephalopathy 42A

Organism: Drosophila melanogaster
Source: Alliance of Genome Resources disease annotations
Evidence codes: IEA electronic annotation

A developmental and epileptic encephalopathy characterized by onset of seizures in the first hours or days of life and global developmental delay with severely impaired intellectual development that has material basis in heterozygous mutation in the CACNA1A gene on chromosome 19p13.

Associated genes (1):
- cac (cacophony): implicated via orthology, IEA based on CACNA1A (Hsa)

Identifier: DOID:0080454
Synonyms: CACNA1A-related complex neurodevelopmental disorder; DEE42; DEE42A; developmental and epileptic encephalopathy 42; early infantile epileptic encephalopathy 42; early infantile epileptic encephalopathy 42A
Parent terms: is a early infantile epileptic encephalopathy; is a autosomal dominant disease; is a developmental and epileptic encephalopathy
